Organism: Homo sapiens
Source: Enrichr library TISSUES Curated 2025
Set type: genes or proteins expressed in a tissue or cell type
Resource: https://tissues.jensenlab.org/Search

Genes (72):
LRP5, CDC42EP5, COL5A2, GDF10, COLEC11, HAUS7, STK4, MSX2, IFI44L, MICA, QTMAN, OMD, SF1, XRCC6, EVA1B, CUEDC2, PREPL, PPWD1, ATP2B1, ICE2, BMP5, MAP3K8, RPL34, PANX1, PLEKHM2,
ATAD1, SUMO2, ITGA11, SACK1G, TAF3, ASB7, BGN, RPL15, DBN1, NAA15, RELA, YARS1, XRCC5, NALCN, RPS18, NUDT1, NID2, NDUFAF4, CCL28, CTSK, TRMT5, BMP6, RBBP6, FAM3C, SNRPG,
CCNL2, ITGA7, MAP7D1, RUNX2, AEBP1, RPS5, SGPP2, RRAS2, DLX5, GSC, NLRX1, RPS13, MEPE, TBC1D22B, PHEX, COL2A1, TPM3, RAB3IL1, PHOSPHO2, TRIB2, TM4SF19, COL1A1

Gene set: BONE
